# gonad degenerate WBPhenotype:0001958

Organism: Caenorhabditis elegans
Source: WormEnrichr library RNAi Phenotypes WormBase 2018
Set type: genes associated with a phenotype

Genes (15):
C05C8.7, cmd-1, daf-15, eif-1, elo-5, fib-1, ifg-1, let-363, ned-8, pigb-1, rike-1, rpl-4, top-3A, trcs-2, vha-17
